Organism: Saccharomyces cerevisiae S288C
Source: Saccharomyces Genome Database phenotype annotations

Genes whose perturbation gives this phenotype (1):
- DFG10 (putative polyprenol reductase): unspecified, homozygous diploid, 70% decrease in dolichol PMID:20637498

Phenotype: chemical compound accumulation: decreased (dolichol)
Parent terms: is a chemical compound accumulation: decreased
